# regulation of translation at postsynapse, modulating synaptic transmission (GO:0099578)

Organism: Mus musculus
Source: miEAA, GO Annotations indirect mature

microRNAs (11):
- mmu-miR-467f
- mmu-miR-669c-3p
- mmu-miR-340-5p
- mmu-miR-21a-5p
- mmu-miR-362-3p
- mmu-miR-7a-5p
- mmu-miR-329-3p
- mmu-miR-466f-3p
- mmu-miR-5104
- mmu-miR-590-5p
- mmu-miR-466q
